Organism: Mus musculus
Source: miEAA, GO Annotations indirect mature

microRNAs (3):
mmu-miR-124-3p mmu-miR-29b-3p mmu-miR-29a-3p

microRNA set: sequestering of TGFbeta in extracellular matrix (GO:0035583)
